Organism: Drosophila melanogaster
Source: Gene Ontology annotations
Aspect: biological process
Further genes annotated only to more specific terms: 783
Evidence codes: IBA biological aspect of ancestor; IDA direct assay; IEA electronic annotation; IGI genetic interaction; IMP mutant phenotype; ISS sequence or structural similarity; NAS non-traceable author statement

Genes annotated directly (25):
- 18w (18 wheeler): involved in, IMP PMID:31088910; IEA; IBA
- Ccn (Ccn): involved in, IEA; IBA
- CG12517 (uncharacterized protein): involved in, ISS PMID:22355724
- CG14069 (uncharacterized protein): involved in, ISS PMID:22355724
- dnt (doughnut on 2): involved in, IMP PMID:9858720; IEA
- drl (derailed): involved in, IMP PMID:7603568; IEA
- fz4 (frizzled 4): involved in, ISS PMID:10908591
- Gbp2 (Growth-blocking peptide 2): involved in, ISS PMID:22355724
- Gbp3 (Growth-blocking peptide 3): involved in, ISS PMID:22355724
- Hs2st (Heparan sulfate 2-O-sulfotransferase): involved in, NAS PMID:12539236
- mats (mob as tumor suppressor): involved in, IMP PMID:15975907
- MstProx (MstProx): involved in, IMP PMID:31088910; IEA; IBA
- Nrk (Neurospecific receptor kinase): involved in, IDA PMID:9115253
- Rassf (Ras association family member): involved in, IEA; IBA
- rdgBbeta (rdgBbeta): involved in, ISS
- slpr (slipper): involved in, IBA; IEA
- Tehao (tehao): involved in, IMP PMID:31088910; IEA; IBA
- ths (thisbe): involved in, IBA; IEA
- Tl (Toll): involved in, IEA; IBA
- Toll-4 (Toll-4): involved in, IMP PMID:31088910; IEA; IBA
- Toll-6 (Toll-6): involved in, IMP PMID:31088910; IEA
- Toll-9 (Toll-9): involved in, IMP PMID:31088910; IEA; IBA
- Tollo (tollo): involved in, IMP PMID:31088910; IEA; IBA
- trc (tricornered): involved in, IMP PMID:15479641; IMP PMID:15975907
- Tsc1 (Tsc1): involved in, IGI with mTor PMID:12172555

Genes annotated directly: involved in, IEA (218):
RacGAP84C Ras64B TyrR Plc21C Burs Fadd AstCC CG30054 wake Lrrk Rheb RhoGAP102A Rhp Pvf3 Pvf1 Raf CG34384 Dgkepsilon imd CCHa2-R Stat92E CG32568 shv Acp36DE wrd
bnl 5-HT7 Sarm unc-5 mAChR-C Pde6 wdb SPR spz6 Octbeta1R conu Rh2 Ras85D CapaR Snx27 cmpy Rala Manf Rh7 RhoGAP19D Traf4 AstA-R2 sNPF-R Ama Gprk1
PK2-R1 RhoGAP18B natalisin Graf RhoGAP71E Myo81F rau moody Cul3 RhoGAP92B CdGAPr DopEcR pll Ank AstA-R1 CG13579 RYa-R Pde8 CG7497 Toll-7 AkhR Wnt5 Pkn Shark S6k
RASSF8 Lgr3 PDZ-GEF Octbeta2R Galphao Rh5 Plp tum Epac LpR2 CCKLR-17D3 Rap2l rk sif FMRFaR Gprk2 Acp32CD CG8500 5-HT2A Lnk Ank2 miple2 Hpr1 sl Oamb
RhoGAP68F CG8173 Ric nmo tub krz CG10747 cv-c wntD Vav Wnt2 rdgA mAChR-B Dh31 NPFR Galphas MsR2 Dop1R2 AdoR ics RhoGAPp190 Wnt4 CG12290 sav RhoGAP93B
Lkr Pde9 Gpb5 cno Octalpha2R Gbeta76C ETHR Acp33A CrzR CG13229 spz3 spz4 Diedel CG32683 AstC RhoGAP5A CG11619 AstC-R1 CG30340 Oct-TyrR norpA Acp98AB TkR99D TyrRII Galphaq
hpo Cul5 Rgl CCAP-R Myd88 5-HT2B Pde1c Wnt6 CG15614 cta Gbeta5 ksr Galphaf Dop1R1 miple1 PLCXD 5-HT1B Rlip pico CG13995 spri AstC-R2 Lgr4 TkR86C Arr2
PK2-R2 CG3942 RhoGAP1A pyr Ocrl Orcokinin dnc RhoGAP16F RhoGAP15B Wnt10 RanGAP Galphai wg CCKLR-17D1 CG2818 CG4313 Proc-R Gbeta13F CG32547 chico CG13575 TrissinR Dh44 CG31140 Cip4
CG17760 Sgsf RhoGAP100F RhoGAP54D CNMaR Rap1 Lgr1 MsR1 Pde11 Tre1 CG15515 Arr1 AstA CG33639 CG17739 Rh4 Dgk loco

Genes annotated directly: involved in, IBA (89):
CG42788, Takl2, dos, Cbl, wun, CkIalpha, CG9389, CG11426, CG42327, RhoBTB, RhoU, CG17746, CG9391, gish, Magi, Rho1, alc, CG7094, ball, CG17028, CG11168, puc, clos, laza, CG12147,
14-3-3zeta, 14-3-3epsilon, CG2082, sqa, Asator, CG16721, CG10089, MESK2, kon, CG17027, Nrx-1, Cdc42, CG4393, CG2577, PTP-ER, CG10376, SP2353, CG11437, CG7115, Ptp10D, Cdk4, amx, Ptp4E, CG11438, wnd,
Ptp69D, CG11425, Mos, Nrx-IV, Megf8, Pkg21D, Ptp99A, Mob2, CG8641, Ptpmeg2, Mob3, Lar, CG10417, Mtl, CaMKI, CG11211, Ptp36E, CG14877, wun2, amrt, CG34033, drk, dco, bsd, lili,
CG17026, CG6867, CG4839, CG34039, axo, Ppm1, Cdk2, CG3529, sgg, Ptp52F, Mkp3, CG44838, CG9962, CG17029

GO term: signal transduction
The cellular process in which a signal is conveyed to trigger a change in the activity or state of a cell. Signal transduction begins with reception of a signal (e.g. a ligand binding to a receptor or receptor activation by a stimulus such as light), or for signal transduction in the absence of ligand, signal-withdrawal or the activity of a constitutively active receptor. Signal transduction ends with regulation of a downstream cellular process, e.g. regulation of transcription or regulation of a metabolic process. Signal transduction covers signaling from receptors located on the surface of the cell and signaling via molecules located within the cell. For signaling between cells, signal transduction is restricted to events at and within the receiving cell.
Identifier: GO:0007165
Parent terms: is a cellular process; is a regulation of cellular process; part of cell communication; part of signaling; part of cellular response to stimulus
Child terms with annotated genes: immune response-regulating signaling pathway (33); cell surface receptor signaling pathway (342); G protein-coupled receptor signaling pathway (226); serotonin receptor signaling pathway (5); phototransduction (54); hormone-mediated signaling pathway (30); salicylic acid mediated signaling pathway (1); neuronal signal transduction (3); intracellular signal transduction (468); apoptotic signaling pathway (24); postsynaptic signal transduction (3); ligand-gated ion channel signaling pathway (13)
